microRNA set: RBFADN
Species: Homo sapiens
Database: miEAA, NPInter mature

microRNAs (6):
hsa-miR-29b-2-5p, hsa-miR-501-3p, hsa-miR-106a-3p, hsa-miR-324-3p, hsa-miR-29a-5p, hsa-miR-502-5p
